nuclear pore organization
Gallus gallus, Gene Ontology annotations

A process that is carried out at the cellular level which results in the assembly, arrangement of constituent parts, or disassembly of the nuclear pore.

Identifier: GO:0006999
Synonyms: nuclear pore organisation
Parent terms: is a nucleus organization; is a protein-containing complex organization
Child terms with annotated genes: nuclear pore complex assembly (7)
Aspect: biological process
Evidence codes: IBA biological aspect of ancestor; IEA electronic annotation

Genes annotated directly (6):
- NUP35 (nucleoporin 35): involved in, IBA
- SEH1L (SEH1 like nucleoporin): involved in, IEA
- NUP205 (nucleoporin 205): involved in, IBA
- NDC1 (NDC1 transmembrane nucleoporin): involved in, IBA
- NUP133 (nucleoporin 133): involved in, IEA
- TPR (translocated promoter region, nuclear basket protein): involved in, IEA

Further genes annotated to more specific terms (5):
AHCTF1 NUP153 NUP98 FXR1 NUP107
